# Diffuse reticular or finely nodular infiltrations

Organism: Homo sapiens
Source: Human Phenotype Ontology gene annotations

Genes with this phenotype in their diseases (2):
- ASAH1 (N-acylsphingosine amidohydrolase 1): Farber disease (ORPHA:333, occasional)
- SMPD1 (sphingomyelin phosphodiesterase 1): Niemann-Pick disease type B (OMIM:607616); Niemann-Pick disease type A (OMIM:257200)

Identifier: HP:0002207
Parent terms: is a Pulmonary infiltrates
